Organism: Saccharomyces cerevisiae
Source: YeastEnrichr library GO Biological Process 2018
Set type: genes annotated to a Gene Ontology biological process

Genes (16):
RHO1, HRR25, BNI1, SFL1, CDC42, GLN3, GAL11, SPA2, SIN4, TOS3, HSF1, VPS34, PHO23, YPI1, SAK1, CDC28

Set: regulation of cellular protein localization (GO:1903827)
